# SERPINA1 Associated Liver Damage

Organism: Homo sapiens
Source: Enrichr library Elsevier Pathway Collection
Set type: genes taking part in a curated pathway
Resource: http://www.transgene.ru/disease-pathways/

Genes (25):
CASP3, BAX, EDEM2, CYCS, CASP9, IL6, CASP12, DDIT3, BBC3, EDEM1, CXCL8, ATF4, SERPINA1, MAP2K7, XBP1, EIF2AK3, BCL2, MAPK8, HSP90B1, HSPA5, ATF6, TRAF2, ERN1, EIF2S1, MAP3K5
